Organism: Homo sapiens
Source: Harmonizome dataset COMPARTMENTS Text-mining Protein Localization Evidence Scores
Set type: cellular component
Association: protein-cellular component associations from automated text-mining of biomedical literature
Measurement: association by text-mining

Genes (602):
SMC3, RAD21, SYCP3, SPO11, MLH1, NIPBL, ESPL1, SYCP1, SMC1A, RAD51, AURKB, ESCO1, SMC2, STAG2, MSH4, STAG3, SMC1B, FUT3, SYCP2, SGO1, H3-7, H3-3A, H3-3B, CENPE, BRD4,
PTER, CENPC, SMC5, RAD9A, WAPL, CENPB, DMC1, INCENP, CTCF, KNL1, SMC4, SMC6, HORMAD1, MSH5, BUB1B, REC8, NCAPD2, RAD17, CENPS, SYCE2, SYCE1, HFM1, HUS1, PLK1, H2AX,
ATM, ATR, CDK1, MND1, CDCA5, TOPBP1, TEX12, CENPH, STRA8, P3H4, CENPF, HORMAD2, H4C2, H4C8, H4C9, H4C11, H4C14, H4C12, H4C4, H4C3, H4C1, H4C6, H4C5, H4C15, H4C13,
H4C16, ZNF19, NCAPH2, NF1, ESCO2, MLH3, AKAP8, RAD50, KIF4A, PTTG1, HDAC8, FLVCR2, BRCA1, MSH2, DDX11L8, EBNA1BP2, UBR2, SRY, SULT2B1, DDX11, NDC80, H2AC20, H2AC19, H2AC18, MIS12,
CCNB1, TRIP13, DHFR, HIRA, TOP3A, CHEK1, CBX5, SUMO3, TTF2, SKIC8, PCNA, NCAPD3, SUMO2, STAG1, HSPA2, BRCA2, MEI1, PDS5B, RFC4, RNF212, DDX12P, H2AB2, UBTF, OR1E1, TERF1,
H2AC7, H2AJ, H2AC14, H2AC17, H2AC12, RAD52, APPL1, HPRT1, H2AC11, SKA3, MACROH2A2, KIF22, H2AC8, H2AC4, H2AZ2, FHIT, ZNF18, CIMIP4, H2AB1, LRRC37B, BRD2, ZNF30, ZNF20, MACROH2A1, BUB1,
MCPH1, TOP1, ATRIP, AURKC, SPC24, PSG7, PSG4, SPATA22, FBXO17, MAU2, SPC25, RFC3, TEX11, RFC2, SARS1, KIF18A, NSMCE2, FETUB, HRAS, BLTP1, HMGB3, PLK2, GALK1, SALL4, PDS5A,
PRDM9, DOCK11, TP53, NUMA1, DAZL, MRE11, AKAP8L, RFC5, MCM8, ZNF83, WWOX, CSRP1, PARP1, HP1BP3, ERCC6L, ZNF232, ZNF45, KLF12, CDC20, CDC27, TEX15, TEX19, KIF2C, MYCN, UBE2B,
RFC1, DMRTB1, ZNF7, NIFK, SUMO1, CENPA, REV3L, PIAS4, DEFB1, SKA1, RAD54B, ZNF14, SLC39A4, RASL11A, DNASE1, STK3, PTPA, ZNF99, ZNF28, FAM9A, FAM9B, RAX, SFR1, SWI5, IGSF3,
CDK11A, DIAPH2, CDC7, RPS6KA2, WFDC5, ZNF22, MNT, STK26, H1-6, NUF2, SMARCA5, YARS1, SKA2, RASL11B, H1-5, MARS1, RSPH1, WDHD1, ITGA2, FBN2, ARK2C, ZFP62, ZNF81, POGZ, NLRP12,
MECP2, SSU72, ZNF354A, MDM2, SUV39H1, TEFM, FAM9C, RNASE1, FGF19, SRSF2, FANCD2, SUCO, H2BW1, FBLL1, H3-5, CRLF3, CCNB2, TMEM200C, TMEM200A, TET2, COPRS, DSCC1, TUBA1A, ZRSR2, IGF2,
CDCA7L, MDC1, ACADS, MPG, AGA, CENPT, HTR1E, GPX7, MAD2L1P1, CCNA1, SLC39A2, MTRF1, CRYBA1, CARS1, EXTL1, RDH5, DMRT1, PSMB9, SPIN1, ARK2N, BIRC5, FANCA, SBK1, ORC2, TRIM61,
PHF7, PRKAR1B, FANCC, TNK1, MUS81, CDIP1, SYCP2L, SERPINA6, MTBP, DBT, RB1, NSL1, REEP4, HASPIN, CBX2, SOHLH2, PGK1, H2BC9, H2BC18, H2BC26, H2BC5, PRKACG, H2BC4, H2BC7, CCNB1IP1,
H2BC1, IFNG, NUSAP1, PRKDC, NEK2, GMNN, LIG4, DNAH8, KLHL13, RAD51AP1, BCAS2, DDX5, ASXL1, SUN1, RAD18, KLHL9, TERF2, EVI2B, ZNF44, DSN1, ATP5ME, ZKSCAN7, APEX1, B3GAT3, NME5,
NKX1-1, ALKBH4, PLK4, BAZ1B, CDC14A, MYH11, EML3, CHTF8, SOHLH1, MEIG1, BUB3, MCM3, RUNX1, PRR14, PHKA1, CKAP5, EME1, H1-4, ABHD6, TFDP1, RNF4, BLM, APEH, PAX9, APRT,
TSPO, HMX3, RAN, MIR223, FBXL2, C1QBP, MAD2L1, SPATA18, SLC35B4, TTN, APLP2, MFSD2A, MGAM, DNMT3B, NASP, GTPBP4, UBR1, TBX1, ALDOA, COPS2, PMS2, MAN2C1, RBFOX2, H1-1, GTF3C1,
SUN3, L3MBTL1, REG1B, MYB, PRAMEF20, BAALC, POLR1G, PAPSS1, LAMC1, GEN1, POMC, REV1, ALPP, TK1, MGAT2, TSGA10, NPM1, FEN1, TUBG2, RECQL, F2, ADAP2, BNC2, OR4Q3, CLIC6,
MAD2L2, PPIL1, CDK2, GPI, DEFB104B, COL13A1, HAUS8, PRPS1L1, ATAD5, ZWINT, CDK19, PSG9, ZC3H13, MKI67, SSX1, S100A5, KCNC3, ZDHHC3, SSX2B, SAXO6, DEFB105B, LIG1, NUFIP1, S100A12, ALPG,
TLK1, BANF1, ALPL, TECTA, TECR, WBP4, CDC16, PIAS2, MCM7, HTN1, RPS6KA3, KIF11, ST14, GPSM3, RGR, BCL6, RORC, COPG2, RCC1, UBE2V2, SST, CDK10, UBE2K, MCC, NOVA1,
CDK4, NUCLEOLIN, MTHFS, BCR, TPX2, PMCH, NAP1L4, SPINK2, BLOC1S2, IWS1, AHCTF1, CSNK2A1, NUDT9, IL5RA, PSMC3IP, SLX4, NOL6, FOXA1, ZW10, USP16, HBD, NAP1L2, RRM1, CDC25C, GNS,
IL3RA, CSN1S1, RBPJL, NEDD1, KIF15, S100A3, DNMT3L, CLIP1, RPA3, MSH3, BIN3, CHRNB1, CPNE1, VAX1, JAKMIP1, SERPINB3, SELENOI, PDCD2, XPC, CCNC, ZBTB14, PDCL2, SPACA1, MUTYH, ZNF501,
ZNF763, ZNF569, ZNF629, KLK15, HSPA1L, BEGAIN, POLE, RAD54L, MIR203A, BCL6B, TRIT1, USP9Y, PRL, SIX6, DIDO1, RAI1, MAP3K4, COX6A2, ZNF436, MNS1, GABRA1, NYX, KRTAP1-3, LARGE2, DNAAF10,
CKS2, HELLS, OPLAH, TNFRSF11A, UNC5A, NEGR1, GHRH, RCN1, IGF2BP2, POU5F1B, KRTAP1-1, GLYAT, GDF9, HSPA1B, DDX21, SETX, PTGDR, MFRP, MAGEA4, STS, SLC50A1, CYP26B1, H1-8, SLC2A4, PPP6C,
PPP3CC, ZNF135, PAX6, PPP5C, PPP2CB, POLA1, MTRR, GABRB3, GML, NPM2, CLGN, CASQ1, SPEG, ALDH1A2, CASQ2, PPP3CB, PPEF1, UGCG, RECQL5, RPL30, PPP3CA, POU5F1, BAG6, PTDSS1, SON,
PPP1CB, CACNA1F

Gene list: condensed chromosome
A highly compacted molecule of DNA and associated proteins resulting in a cytologically distinct structure. (Gene Ontology, GO_0000793)
